postsynaptic neurotransmitter receptor diffusion trapping (GO:0098970)
Danio rerio, FishEnrichr library GO Biological Process 2018

Set type: genes annotated to a Gene Ontology biological process

Genes (15):
- cacng2a (calcium voltage-gated channel auxiliary subunit gamma 2a)
- cacng5b (calcium voltage-gated channel auxiliary subunit gamma 5b)
- cacng2b (calcium voltage-gated channel auxiliary subunit gamma 2b)
- cacng8b (calcium voltage-gated channel auxiliary subunit gamma 8b)
- gphnb (gephyrin b)
- cacng7b (calcium voltage-gated channel auxiliary subunit gamma 7b)
- gphna (gephyrin a)
- cacng3b (calcium voltage-gated channel auxiliary subunit gamma 3b)
- cacng3a (calcium voltage-gated channel auxiliary subunit gamma 3a)
- cacng8a (calcium voltage-gated channel auxiliary subunit gamma 8a)
- dlg4b (discs large MAGUK scaffold protein 4b)
- cacng5a (calcium voltage-gated channel auxiliary subunit gamma 5a)
- cacng4b (calcium voltage-gated channel auxiliary subunit gamma 4b)
- cacng7a (calcium voltage-gated channel auxiliary subunit gamma 7a)
- cacng4a (calcium voltage-gated channel auxiliary subunit gamma 4a)
